# Tumor-infiltrating T cell, Breast, Breast Cancer

Organism: Homo sapiens
Source: CellMarker 2.0
Tissue: Breast
Condition: Breast Cancer

Marker genes (3):
- CD4 (CD4 molecule): experiment (PMID 31408436)
- CD8A (CD8 subunit alpha): reported as CD8; experiment (PMID 31408436)
- FOXP3 (forkhead box P3): experiment (PMID 31408436)

Papers: Tumor infiltrating B-cells signal functional humoral immune responses in breast cancer. JCI insight 2019 (PMID 31408436)
